HPO Gene-Disease Associations
Organism: Homo sapiens
Source: Harmonizome
Phenotype-causing gene mutations of human phenotypes from disease knowledgebases

## absent proximal phalanx of thumb
Absence of the proximal phalanx of the thumb. In contrast to the proximal phalanges of the digits 2-5, the proximal phalanx of the thumb is embryologically equivalent to the middle phalanges of the other digits, whereas the first metacarpal is embryologically of phalangeal origin and as such equivalent to the proximal phalanges of the other digits. (Human Phenotype Ontology, HP_0009637)
Genes: FGF10, FGFR2, FGFR3

## increased fibular diameter
Increased width of the cross sectional diameter of the fibula. (Human Phenotype Ontology, HP_0012107)
Genes: GPC6

## malaligned carpal bone
Malalignement of carpal bone angles either with respect to each other, to the corresponding metacarpals or with respect to the wrist (radius and ulna). (Human Phenotype Ontology, HP_0006092)
Genes: GDF5

## aplasia/hypoplasia of the musculature of the thigh
Absence or underdevelopment involving the musculature of the thigh. (Human Phenotype Ontology, HP_0009786)
Genes: LMX1B

## t-cell lymphoma/leukemia
A type of T-cell lymphoma in which cancerous T-cells may present in the blood (leukemia), lymph nodes (lymphoma), skin or in multiple areas. (Human Phenotype Ontology, HP_0005517)
Genes: TAL1, TCL1A

## aplasia of the parotid gland
Absence of the parotid gland. (Human Phenotype Ontology, HP_0009740)
Genes: FGF10, FGFR2, FGFR3

## congenital nuclear cataract
A type of congenital cataract in which the opacities are confined to a small central area within the embryonic or fetal nuclei of the Iens. The remaining lens is clear. (Human Phenotype Ontology, HP_0008024)
Genes: CRYGC, FTL, NHS

## aplasia/hypoplasia of the 5th metacarpal
Aplasia or Hypoplasia affecting the 5th metacarpal. (Human Phenotype Ontology, HP_0010045)
Genes: FLNA, LBR, NOG, RUNX2

## hypoplastic left atrium
Genes: RARB, STRA6

## distal peripheral sensory neuropathy
Peripheral sensory neuropathy affecting primarily distal sensation. (Human Phenotype Ontology, HP_0007067)
Genes: SPG11

## atrophy of the spinal cord
Genes: CCT5, PNPLA6

## upper limb muscle hypoplasia
Underdevelopment of muscles of the arm. (Human Phenotype Ontology, HP_0009016)
Genes: SALL4

## abnormal serum iron
Genes: BCS1L, HFE, HJV

## low cholesterol esterification rates
A reduction in the rate of cholesterol esterification. (Human Phenotype Ontology, HP_0003349)
Genes: NPC1, NPC2

## dilatated internal auditory canal
The presence of a dilated inner part of external acoustic meatus. (Human Phenotype Ontology, HP_0004458)
Genes: EYA1, POU3F4

## calcific mitral stenosis
Abnormal narrowing of the orifice of the mitral valve because of calcification of the mitral valve leaflets. (Human Phenotype Ontology, HP_0200129)
Genes: GBA1

## metabolic ketoacidosis
Genes: BTD, MMUT

## short chordae tendineae of the mitral valve
Abnormally short chordae tendineae of the mitral valve. (Human Phenotype Ontology, HP_0011580)
Genes: FLNA

## short chordae tendineae of the tricuspid valve
Abnormally short chordae tendineae of the tricuspid valve. (Human Phenotype Ontology, HP_0006692)
Genes: FLNA

## bilateral cleft palate
Nonmidline cleft palate on the left and right sides. (Human Phenotype Ontology, HP_0100337)
Genes: GLI2, PTCH1

## abnormal bone collagen fibril morphology
Any structural anomaly of the connective tissue bundles in the extracellular matrix of bone tissue that are composed of collagen, and play a role in tissue strength and elasticity. (Human Phenotype Ontology, HP_0011862)
Genes: P3H1

## impaired distal vibration sensation
A decrease in the ability to perceive vibration in the distal portions of the limbs. (Human Phenotype Ontology, HP_0006886)
Genes: DCAF8, FMR1, LRSAM1, POLG, PRKCG, SETX

## laryngeal web
A membrane-like structure that extends across the laryngeal lumen close to the level of the vocal cords. (Human Phenotype Ontology, HP_0005950)
Genes: AMER1, FRAS1, FREM2, GRIP1

## nephroblastomatosis
Presence of persistent islands of renal blastema in the postnatal kidney. Nephroblastomatosis represents a complex abnormality of nephrogenesis and has been defined as the persistence of metanephricblastema into infancy and childhood. (Human Phenotype Ontology, HP_0008643)
Genes: BMPER, DIS3L2

## high, narrow palate
The presence of a high and narrow palate. (Human Phenotype Ontology, HP_0002705)
Genes: DPM1, KANSL1, SMS, VPS13B

## abnormal t3/t4 ratio
A ratio of serum triiodothyronine (T3) to thyroxine (T4) in the blood that deviates from normal. (Human Phenotype Ontology, HP_0012558)
Genes: TG, THRA

## double tooth
A dental anomaly characterized by the presence of a two fused teeth. (Human Phenotype Ontology, HP_0011089)
Genes: BCOR

## abnormality of the proximal phalanx of the thumb
In contrast to the proximal phalanges of the digits 2-5, the proximal phalanx of the thumb is embryologically equivalent to the middle phalanges of the other digits, whereas the first metacarpal is embryologically of phalangeal origin and as such equivalent to the proximal phalanges of the other digits. (Human Phenotype Ontology, HP_0009618)
Genes: FGF10, FGFR2, FGFR3, IHH, RAB23

## aortic valve atresia
A congenital disorder of the aortic valve in which the orifice of the valve fails to develop. (Human Phenotype Ontology, HP_0010883)
Genes: NKX2-5

## abnormal central microtubular pair morphology of respiratory motile cilia
A structural anomaly of the two central microtubules of motile cilia with a 9+2 microtubuluar configuration. (Human Phenotype Ontology, HP_0012260)
Genes: RSPH4A, RSPH9

